Set: positive regulation of dendritic spine development
Species: Homo sapiens
Database: Harmonizome dataset GO Biological Process Annotations 2025
Description: Any process that increases the rate, frequency, or extent of dendritic spine development, the process whose specific outcome is the progression of the dendritic spine over time, from its formation to the mature structure. (Gene Ontology, GO_0060999)
Link: http://amigo.geneontology.org/amigo/term/GO:0060999
Set type: biological process
Association: gene-biological process associations from curated gene annotations
Measurement: association by literature curation

Genes (24):
APOE, ARMCX5-GPRASP2, C21orf91, CAMK1, CAMK2B, CAPRIN1, CAPRIN2, CPEB3, CUX2, DBN1, DHX36, DLG5, FMR1, FOXO6, IL1RAPL1, LLPH, LRP8, NEURL1, NLGN1, PSEN1, PTPRD, RELN, SHANK1, SHANK3
